cyclin A2-CDK1 complex
Canis lupus familiaris, Gene Ontology annotations

A protein complex consisting of cyclin A2 and cyclin-dependent kinase 1 (CDK1). Cyclins are characterized by periodicity in protein abundance throughout the cell cycle. Cyclin-dependent kinases represent a family of serine/threonine protein kinases that become active upon binding to a cyclin regulatory partner.

Identifier: GO:0097122
Parent terms: is a cyclin-dependent protein kinase holoenzyme complex
Aspect: cellular component
Evidence codes: IEA electronic annotation

Genes annotated directly (2):
- CCNA2 (cyclin A2): part of, IEA
- CDK1 (cyclin dependent kinase 1): part of, IEA
